Organism: Mus musculus
Source: DoRothEA
Confidence scale: A (highest, curated) to E (lowest, predicted from motifs or co-expression)

Confidence C, positive mode of regulation (41):
Acsl5, Adgrl2, Adgrv1, Afdn, Anxa10, Arhgap24, Arhgef28, Atp6ap1l, B3galt5, BC053393, Bmpr1b, Cemip2, Cnksr3, Ehf, Eps8, Fxyd2, Glis3, Gpr160, Gpr39, Gramd2b, Havcr1, Hdac4, Kcnip4, Lpp, Lyrm1,
Mal2, Myo16, Nrxn1, Pard3, Phex, Plekhg3, Ptp4a1, Sh3kbp1, Spink1, Timd2, Tinag, Tm4sf4, Tmco5a, Veph1, Wdr72, Zfp438

Transcription factor: Hnf1b (HNF1 homeobox B)
